Gene list: Mitochondrial hypertrophic cardiomyopathy with lactic acidosis due to MTO1 deficiency ORPHA:314637
Species: Homo sapiens
Database: Enrichr library Orphanet Augmented 2021
Set type: genes associated with a disease
Resource: http://www.orphadata.org/

Genes (101):
- ABHD18 (abhydrolase domain containing 18)
- ADAM32 (ADAM metallopeptidase domain 32)
- AGO3 (argonaute RISC catalytic component 3)
- AL023806
- ALG11 (ALG11 alpha-1,2-mannosyltransferase)
- AP4S1 (adaptor related protein complex 4 subunit sigma 1)
- ARL17B (ARF like GTPase 17B)
- ASB3 (ankyrin repeat and SOCS box containing 3)
- ATP9B (ATPase phospholipid transporting 9B)
- C12orf60 (chromosome 12 open reading frame 60)
- C4orf36 (chromosome 4 open reading frame 36)
- CA5A (carbonic anhydrase 5A)
- CCDC122 (coiled-coil domain containing 122)
- CCDC125 (coiled-coil domain containing 125)
- CCDC66 (coiled-coil domain containing 66)
- CENPC (centromere protein C)
- CTCFL (CCCTC-binding factor like)
- CYB5R4 (cytochrome b5 reductase 4)
- CYB5R5 (cytochrome b5 reductase 5 (putative))
- CYSLTR1 (cysteinyl leukotriene receptor 1)
- DDHD1 (DDHD domain containing 1)
- DLEU1 (deleted in lymphocytic leukemia 1)
- EFCAB5 (EF-hand calcium binding domain 5)
- EYS (EGF-like photoreceptor maintenance factor)
- FAM228B (family with sequence similarity 228 member B)
- FAM241A (family with sequence similarity 241 member A)
- FBXO48 (F-box protein 48)
- GABPB2 (GA binding protein transcription factor subunit beta 2)
- GADL1 (GAD like acidic amino acid decarboxylase 1)
- GALR1 (galanin receptor 1)
- GDAP2 (ganglioside induced differentiation associated protein 2)
- GDPGP1 (GDP-D-glucose phosphorylase 1)
- GTF2IP7 (general transcription factor IIi pseudogene 7)
- HELB (DNA helicase B)
- HINFP (histone H4 transcription factor)
- HNRNPA1P54 (heterogeneous nuclear ribonucleoprotein A1 pseudogene 54)
- HTN1 (histatin 1)
- HYKK (hydroxylysine kinase)
- INPP5B (inositol polyphosphate-5-phosphatase B)
- INTS6 (integrator complex subunit 6)
- KIAA1328 (KIAA1328)
- KIN (Kin17 DNA and RNA binding protein)
- KIR3DX1 (killer cell immunoglobulin like receptor, three Ig domains X1 (pseudogene))
- KPNA5 (karyopherin subunit alpha 5)
- LINS1 (lines homolog 1)
- MCPH1 (microcephalin 1)
- METTL8 (methyltransferase 8, tRNA N3-cytidine)
- MIPOL1 (mirror-image polydactyly 1)
- MRPS17P1 (mitochondrial ribosomal protein S17 pseudogene 1)
- MTO1 (mitochondrial tRNA translation optimization 1)
- MTPAP (mitochondrial poly(A) polymerase)
- MTRFR (mitochondrial translation release factor in rescue)
- NOPCHAP1 (NOP protein chaperone 1)
- NPAP1 (nuclear pore associated protein 1)
- NPFFR1 (neuropeptide FF receptor 1)
- NUGGC (nuclear GTPase, germinal center associated)
- OLA1P3 (OLA1 pseudogene 3)
- OR7D2 (olfactory receptor family 7 subfamily D member 2)
- PARP15 (poly(ADP-ribose) polymerase family member 15)
- PCBD2 (pterin-4 alpha-carbinolamine dehydratase 2)
- PCDHB1 (protocadherin beta 1)
- PDE12 (phosphodiesterase 12)
- PGBD2 (piggyBac transposable element derived 2)
- PGBD4 (piggyBac transposable element derived 4)
- POU5F2 (POU domain class 5, transcription factor 2)
- PPIAL4G (peptidylprolyl isomerase A like 4G)
- PPP5D1P (PPP5 tetratricopeptide repeat domain containing 1, pseudogene)
- PUS7L (pseudouridine synthase 7 like)
- REXO1L1P (REXO1 like 1, pseudogene)
- RPAP2 (RNA polymerase II associated protein 2)
- SAG (S-antigen visual arrestin)
- SHPRH (SNF2 histone linker PHD RING helicase)
- SLC14A2 (solute carrier family 14 member 2)
- SLC60A2 (solute carrier family 60 member 2)
- SLFN12L (schlafen family member 12 like)
- TAF8 (TATA-box binding protein associated factor 8)
- TCF23 (transcription factor 23)
- THAP6 (THAP domain containing 6)
- TIGD1 (tigger transposable element derived 1)
- TMEM212 (transmembrane protein 212)
- TPH2 (tryptophan hydroxylase 2)
- TYW5 (tRNA-yW synthesizing protein 5)
- USP8 (ubiquitin specific peptidase 8)
- WDPCP (WD repeat containing planar cell polarity effector)
- WHAMMP3 (WHAMM pseudogene 3)
- ZC3H11D (zinc finger CCCH-type containing 11D)
- ZNF101 (zinc finger protein 101)
- ZNF26 (zinc finger protein 26)
- ZNF383 (zinc finger protein 383)
- ZNF430 (zinc finger protein 430)
- ZNF442 (zinc finger protein 442)
- ZNF451 (zinc finger protein 451)
- ZNF490 (zinc finger protein 490)
- ZNF527 (zinc finger protein 527)
- ZNF557 (zinc finger protein 557)
- ZNF562 (zinc finger protein 562)
- ZNF674 (zinc finger protein 674)
- ZNF675 (zinc finger protein 675)
- ZNF765 (zinc finger protein 765)
- ZNF766 (zinc finger protein 766)
- ZNF891 (zinc finger protein 891)
